Meniere's disease
Homo sapiens, Enrichr library Jensen DISEASES

Set type: genes associated with a disease
Resource: http://diseases.jensenlab.org/

Genes (23):
- AQP1 (aquaporin 1 (Colton blood group))
- AQP2 (aquaporin 2)
- AQP3 (aquaporin 3 (Gill blood group))
- AQP5 (aquaporin 5)
- AQP6 (aquaporin 6)
- AVP (arginine vasopressin)
- CACNA1A (calcium voltage-gated channel subunit alpha1 A)
- COCH (cochlin)
- CRLF1 (cytokine receptor like factor 1)
- HASPIN (histone H3 associated protein kinase)
- HSPA4 (heat shock protein family A (Hsp70) member 4)
- KCNE1 (potassium voltage-gated channel subfamily E regulatory subunit 1)
- KCNE3 (potassium voltage-gated channel subfamily E regulatory subunit 3)
- MAN1C1 (mannosidase alpha class 1C member 1)
- PDZK1IP1 (PDZK1 interacting protein 1)
- POU4F3 (POU class 4 homeobox 3)
- RTEL1 (regulator of telomere elongation helicase 1)
- RTEL1-TNFRSF6B (RTEL1-TNFRSF6B readthrough (NMD candidate))
- SALL1 (spalt like transcription factor 1)
- SH2D1B (SH2 domain containing 1B)
- SPESP1 (sperm equatorial segment protein 1)
- SYT14 (synaptotagmin 14)
- TIMCC (TIM double twin CX3C motif chaperone)
